Organism: Mus musculus
Source: Gene Ontology annotations
Aspect: biological process
Evidence codes: IDA direct assay; IGI genetic interaction; IMP mutant phenotype; ISO sequence orthology; ISS sequence or structural similarity

Genes annotated directly (6):
- Capzb (capping actin protein of muscle Z-line subunit beta): acts upstream of or within, IMP (regulates protein kinase C signaling) PMID:12089068
- Chrna7 (cholinergic receptor, nicotinic, alpha polypeptide 7): involved in, IDA PMID:16785311
- Lep (leptin): involved in, ISS; ISO
- Sez6 (seizure related gene 6): acts upstream of or within, IGI with Sez6l (occurs in cerebellum) PMID:16814779; IGI with Sez6l2 (occurs in cerebellum) PMID:16814779
- Sez6l (seizure related 6 homolog like): acts upstream of or within, IGI with Sez6 (occurs in cerebellum) PMID:16814779; IGI with Sez6l2 (occurs in cerebellum) PMID:16814779
- Sez6l2 (seizure related 6 homolog like 2): acts upstream of or within, IGI with Sez6 (occurs in cerebellum) PMID:16814779; IGI with Sez6l (occurs in cerebellum) PMID:16814779

GO term: activation of protein kinase C activity
Any process that initiates the activity of the inactive enzyme protein kinase C.
Identifier: GO:1990051
Synonyms: PKC activation; protein kinase C activation
Parent terms: is a activation of protein kinase activity
